positive regulation of protein localization to ciliary membrane
Caenorhabditis elegans, Gene Ontology annotations

Any process that activates or increases the frequency, rate or extent of protein localization to ciliary membrane.

Identifier: GO:1903569
Synonyms: positive regulation of protein localisation in ciliary membrane; positive regulation of protein localisation to ciliary membrane; positive regulation of protein localization in ciliary membrane; up regulation of protein localisation in ciliary membrane; up regulation of protein localisation to ciliary membrane; up regulation of protein localization in ciliary membrane
Parent terms: is a positive regulation of protein localization to cilium; is a regulation of protein localization to ciliary membrane; is a positive regulation of protein localization to cell periphery; is a positive regulation of protein localization to membrane
Regulates: positively regulates protein localization to ciliary membrane
Aspect: biological process
Evidence codes: IBA biological aspect of ancestor; IMP mutant phenotype

Genes annotated directly (2):
- bbs-8 (Tetratricopeptide repeat protein 8): involved in, IMP PMID:27930654
- T02G5.3 (EF-hand domain-containing protein): involved in, IBA
